Mature oligodendrocyte, Hypothalamus
Mus musculus, CellMarker 2.0

Papers: Giotto: a toolbox for integrative analysis and visualization of spatial expression data. Genome biology 2021 (PMID 33685491)
Tissue: Hypothalamus
Condition: normal

Marker genes (1):
- Mbp (myelin basic protein): experiment (PMID 33685491)
